# PMC6547541-13059 2019 1713 MOESM2 ESM.xlsx-Deg DN-Unnamed 24

Organism: Homo sapiens
Source: Enrichr library Rummagene signatures
Set type: gene sets mined from supplementary tables of open-access papers
Resource: https://rummagene.com/

Labelled down (48):
- H1-2 (H1.2 linker histone, cluster member)
- HCFC1 (host cell factor C1)
- HMGA1 (high mobility group AT-hook 1)
- HSF1 (heat shock transcription factor 1)
- INHA (inhibin subunit alpha)
- JUN (Jun proto-oncogene, AP-1 transcription factor subunit)
- KLF6 (KLF transcription factor 6)
- MAP3K5 (mitogen-activated protein kinase kinase kinase 5)
- MAPK6 (mitogen-activated protein kinase 6)
- MKNK2 (MAPK interacting serine/threonine kinase 2)
- MYBBP1A (MYB binding protein 1a)
- MYBL2 (MYB proto-oncogene like 2)
- NFKBIB (NFKB inhibitor beta)
- NME1-NME2 (NME1-NME2 readthrough)
- NME2 (NME/NM23 nucleoside diphosphate kinase 2)
- NME2P1 (NME2 pseudogene 1)
- NOS1 (nitric oxide synthase 1)
- NPAS2 (neuronal PAS domain protein 2)
- PIM1 (Pim-1 proto-oncogene, serine/threonine kinase)
- PINK1 (PTEN induced kinase 1)
- PLA2G10 (phospholipase A2 group X)
- PLA2G1B (phospholipase A2 group IB)
- POLR2H (RNA polymerase II, I and III subunit H)
- PRDM16 (PR/SET domain 16)
- PSMB10 (proteasome 20S subunit beta 10)
- PSMD3 (proteasome 26S subunit, non-ATPase 3)
- RAF1 (Raf-1 proto-oncogene, serine/threonine kinase)
- RBPJ (recombination signal binding protein for immunoglobulin kappa J region)
- RFX5 (regulatory factor X5)
- RPL39 (ribosomal protein L39)
- RPLP0 (ribosomal protein lateral stalk subunit P0)
- RPLP0P6 (ribosomal protein lateral stalk subunit P0 pseudogene 6)
- RPS2 (ribosomal protein S2)
- SETD7 (SET domain containing 7, histone lysine methyltransferase)
- SHC1 (SHC adaptor protein 1)
- SIRT6 (sirtuin 6)
- SLC9A1 (solute carrier family 9 member A1)
- SMARCD1 (SWI/SNF related BAF chromatin remodeling complex subunit D1)
- SMARCD2 (SWI/SNF related BAF chromatin remodeling complex subunit D2)
- SRCAP (Snf2 related CREBBP activator protein)
- TET3 (tet methylcytosine dioxygenase 3)
- TOB2 (transducer of ERBB2, 2)
- TRIB1 (tribbles pseudokinase 1)
- UBXN2A (UBX domain protein 2A)
- ZBTB16 (zinc finger and BTB domain containing 16)
- ZBTB7A (zinc finger and BTB domain containing 7A)
- ZFHX3 (zinc finger homeobox 3)
- ZNF710 (zinc finger protein 710)

Study: PMC6547541
